Organism: Candidozyma auris
Source: Gene Ontology annotations
Aspect: molecular function
Evidence codes: IEA electronic annotation

Genes annotated directly (1):
- B9J08_004989: enables, IEA

GO term: nascent polypeptide-associated complex binding
Binding to nascent polypeptide-associated complex, a heterodimeric protein complex that can reversibly bind to ribosomes and is located in direct proximity to newly synthesized polypeptide chains as they emerge from the ribosome.
Identifier: GO:1990593
Synonyms: NAC binding; NACA binding
Parent terms: is a protein-containing complex binding
